# COACH syndrome 1

Organism: Homo sapiens
Source: GenCC gene-disease validity submissions

Genes (1):
- TMEM67 (transmembrane protein 67): definitive (autosomal recessive, G2P) PMID:16415887 PMID:17377820

Identifier: MONDO:0800103
